Organism: Homo sapiens
Source: Enrichr library Rummagene kinases
Set type: gene sets mined from supplementary tables of open-access papers
Resource: https://rummagene.com/

Genes (32):
ARAF AXIN1 BCORL1 CCND3 CDK12 CEBPA CTNNA1 DIS3 ERBB2 FANCA FGF19 FH GATA6 HGF IKZF1 KDM5A MAP3K13 MET MST1R NF1 NRAS PARP1 PDK1 POLE PTPN11
RAD52 RNF43 SGK1 SOX9 TBX3 TSC2 ZNF217

Gene set: PMC9169495-cd-21-0813 Supplementary Methods And Figures suppst1-st10.docx-11-ACVR1B ACVR1B
Study: PMC9169495
